Set: G22310AV
Species: Homo sapiens
Database: Harmonizome dataset GlyGen Glycosylated Proteins
Link: https://glygen.org/glycan/G22310AV
Set type: glycan
Association: protein-ligand (chemical) associations curated from protein association studies
Measurement: association by literature curation

Genes (293):
A2M, ACE, ACE2, ACP3, ADAMDEC1, ADAMTS13, ADAMTSL2, ADGRE5, ADGRF5, ADGRG6, AFM, AFP, AHSG, ALPL, ANGPTL2, ANGPTL4, ANGPTL6, APMAP, APOB, APOD, APOF, APOH, ASAH1, ASGR2, ASPN,
ATRN, AZGP1, B3GNT2, BACE1, BCAT2, BCHE, BGN, BTD, BTF3P11, BTN1A1, C1QA, C1R, C1RL, C2, C4A, C4B, C4BPA, C4BPB, C9, CA6, CACNA2D1, CALU, CAT, CCL24, CD109,
CD27, CD276, CD36, CD4, CD40LG, CD44, CD48, CD59, CD74, CDH13, CDH5, CDHR5, CEACAM1, CEL, CETP, CFH, CFHR3, CFHR4, CFI, CGA, CGB3, CHRDL2, CLU, CNDP1, CNTN3,
CNTN4, COL14A1, COL6A2, COL6A3, CP, CPB2, CPQ, CR1, CRHBP, CSF1R, CSN1S1, CTSC, CTSD, CTSL, DCN, DDX11, DKK3, DPP4, DSG2, ECM1, EFNB2, EGFR, EHHADH, ENPEP, ENPP2,
ENTPD2, EPO, ESAM, F11, F12, F2, F3, F5, F8, FAM20C, FBN1, FCGBP, FCN3, FETUB, FGFR1, FGFR4, FN1, FNDC4, FRZB, FSHB, FZD4, GAPDH, GBA1, GGT1, GLDN,
GP1BA, GPLD1, HEG1, HELQ, HGF, HGFAC, HP, HPX, HSPG2, HYOU1, ICAM2, IFNAR1, IFNB1, IGF2R, IGFBP3, IGHA1, IGHA2, IGHD, IGHE, IGHG1, IGHG2, IGHG3, IGHG4, IGHM, IL1R2,
IL1RN, IL33R, IL4R, IL6ST, ITGA5, ITGB1, ITIH1, ITIH4, JCHAIN, JUP, KLK3, KLKB1, KNG1, KRT1, LAIR1, LAMA2, LAMA4, LAMB1, LAMC1, LAMP1, LAMP2, LCAT, LCP1, LEPR, LGALS3BP,
LOX, LPA, LRG1, LRP1, LTBP1, LTF, LUM, LYVE1, MAN2B2, MARCO, MAST1, MDN1, MEGF8, MERTK, MFGE8, MGAM, MMP1, MMRN1, MMRN2, MPO, MRC1, MSLN, NAGA, NAGLU, NAV2,
NBL1, NEO1, NRCAM, NRG1, OIT3, OLFM1, OLFM2, OLFM4, ORM1, ORM2, OSMR, PAEP, PCDH9, PCYOX1, PECAM1, PHOX2A, PIGR, PIK3IP1, PLAT, PLAU, PLG, PLTP, PLXNB1, PLXNB2, PPT1,
PROC, PSAP, PTGDS, PTK7, PTPRC, PTPRF, PTPRG, PTPRJ, PTPRK, PTPRM, PXDN, QSOX1, RELN, RNASE1, ROBO4, SCARB2, SELENOP, SELL, SELP, SEMA4B, SEMA4D, SEMA6A, SERPINA1, SERPINA10, SERPINA3,
SERPINA6, SERPINA7, SERPINC1, SERPIND1, SERPINE1, SERPING1, SEZ6L2, SHBG, SIGLEC14, SIGLEC5, SIGLEC7, SIGLEC8, SLC3A2, SOD3, SORT1, SPARC, SPARCL1, SRGAP1, ST14, ST3GAL1, SVEP1, TADA2A, TEK, TENM1, TGFBR2,
TGOLN2, THAP5, THBS1, THPO, TIMP1, TLR2, TNC, TNFRSF21, TNFSF13, TNXB, TPSAB1, TYRO3, UMOD, VASN, VCAN, VNN1, VTN, VWF
